# IFIH1

Organism: Homo sapiens
Source: Harmonizome dataset Pathway Commons Protein-Protein Interactions
Set type: interacting protein
Association: protein-protein associations from low-throughput or high-throughput protein-protein interaction data
Measurement: association by data aggregation

interferon induced with helicase C domain 1. DEAD box proteins, characterized by the conserved motif Asp-Glu-Ala-Asp (DEAD), are putative RNA helicases. They are implicated in a number of cellular processes involving alteration of RNA secondary structure such as translation initiation, nuclear and mitochondrial splicing, and ribosome and spliceosome assembly. Based on their distribution patterns, some members of this family are believed to be involved in embryogenesis, spermatogenesis, and cellular growth and division. This gene encodes a DEAD box protein that is upregulated in response to treatment with beta-interferon and a protein kinase C-activating compound, mezerein. Irreversible reprogramming of melanomas can be achieved by treatment with both these agents; treatment with either agent alone only achieves reversible differentiation. Genetic variation in this gene is associated with diabetes mellitus insulin-dependent type 19. [provided by RefSeq, Jul 2012] (NCBI Entrez Gene Database, 64135)

Genes (275):
ACOT8, ADRM1, AGK, AKAP8L, ALG1, AP1G1, APP, ASPH, ATG12, ATG5, ATP1A1, ATP2A2, ATP5F1A, ATP5F1C, ATP5MF, ATP5MK, ATP5PO, ATXN10, AURKB, BAG2, BSG, CAD, CANX, CASP10, CASP8,
CCDC85C, CCT2, CCT3, CCT4, CCT5, CCT6A, CDC42EP1, CDIPT, CEPT1, CFL1, CHD4, CHUK, CLN6, CLPP, CLPX, COPA, COPB1, COPG2, COXFA4, CYB5R3, DARS1, DDB1, DDOST, DDX3X, DDX6,
DHX58, DNAJA1, DNAJA2, DNAJA4, DNAJB1, DNAJB11, DPM1, ECPAS, EIF3B, EIF3H, EIF3I, ELOC, EMD, EPRS1, ERP44, ESYT2, FAF2, FANCI, FAR1, FKBP8, FOXK1, FOXK2, GANAB, GATAD2A, GCDH,
GCN1, GLUD1, GTF3C1, GTF3C3, GTF3C5, GTF3C6, H1-1, H1-6, H4C6, HACD3, HADHA, HAX1, HEATR1, HIGD1A, HNRNPF, HNRNPH1, HNRNPM, HSD17B12, HSPA4, HSPA4L, HSPA5, HSPBP1, HSPH1, HUWE1, HYOU1,
IARS1, IDE, IKBKB, IKBKE, IKBKG, IMMT, IMPDH2, IPO7, IRF3, IRF7, IRS4, ISYNA1, KDELR2, KPNA2, LAGE3, LARS1, LETM1, LYPLAL1, LZTR1, MAD2L1, MAGED1, MAGED2, MAIP1, MARS1, MAT2A,
MAVS, MBD3, MGME1, MICOS13, MLF2, MTA1, MTA2, MTHFD2, NDUFA8, NLRC5, NLRX1, NUCLEOLIN, NUP205, NUP93, OSBPL8, OSGEP, OTUD5, PCBP2, PELO, PGRMC1, PHB1, PHB2, PI4KA, PIAS2, POLDIP2,
POLR2H, PPP2CA, PPP2R1A, PPP2R5A, PPP2R5C, PPP2R5D, PPP2R5E, PPP6C, PPP6R3, PRKDC, PRPF8, PSMC2, PSMC5, PSMD3, RAB1B, RAB7A, RARS1, RBBP7, RCN2, RFC3, RHBDD2, RNF125, RPL13, RPL18, RPL21,
RPL23, RPL24, RPL29, RPL3, RPL31, RPL5, RPL6, RPL7, RPLP0, RPLP1, RPN1, RPN2, RPS27, RPS27A, RPS7, RUVBL1, RUVBL2, S100A11, SCO2, SDF2L1, SDF4, SDHA, SEC22B, SEC61A1, SEC61B,
SF3B3, SLC16A1, SLC1A5, SLC25A1, SLC25A10, SLC25A11, SLC25A12, SLC25A13, SLC25A19, SLC25A21, SLC25A22, SLC25A3, SLC25A33, SLC25A4, SLC25A6, SLC2A1, SLC39A7, SLC3A2, SLC7A5, SMC3, SMC4, SNRPF, SPTLC1, SRPRB, SSR1,
SSR3, SSR4, STAT1, STAT2, STAT3, STIP1, STT3A, STUB1, SUMO1, TARS2, TCP1, TECR, THOC2, TIMM13, TIMM23, TIMM50, TIMMDC1, TKFC, TMED10, TMEM33, TMPO, TOMM22, TOMM70, TP53, TRAFD1,
TRAP1, TRIM28, TSPAN6, TUBA1A, TUBA1B, TUBA1C, TUBB, TUBB2B, TUBB3, TUBB4A, TUBB4B, TUBB6, UBC, UBE2S, USP21, USP3, USP7, VCP, VDAC1, VIM, WDR6, XPO1, XPO5, XPOT, XRCC6

Link: http://www.ncbi.nlm.nih.gov/gene/64135
